Set: PMC11234204__F5
Species: Homo sapiens
Database: Harmonizome dataset PFOCR Pathway Figure Associations 2024
Description: Regulatory factors involved in sensitivity and resistance to ferroptosis in HCC patients treated with sorafenib (Pathway Figure Optical Character Recognition, )
Study: PMC11234204
Link: https://pfocr.wikipathways.org/figures/PMC11234204__F5.html
Set type: pathway
Association: protein-pathway associations extracted from figures in published literature
Measurement: association by literature curation

Genes (19):
- ACSL4 (acyl-CoA synthetase long chain family member 4)
- AKR1C3 (aldo-keto reductase family 1 member C3)
- ATF4 (activating transcription factor 4)
- BECN1 (beclin 1)
- C8orf76 (chromosome 8 open reading frame 76)
- CDH1 (cadherin 1)
- CISD2 (CDGSH iron sulfur domain 2)
- DAZAP1 (DAZ associated protein 1)
- FASN (fatty acid synthase)
- GPX4 (glutathione peroxidase 4)
- LCN2 (lipocalin 2)
- LIFR (LIF receptor subunit alpha)
- MCL1 (MCL1 apoptosis regulator, BCL2 family member)
- NF2 (NF2, moesin-ezrin-radixin like (MERLIN) tumor suppressor)
- SCD (stearoyl-CoA desaturase)
- SLC3A2 (solute carrier family 3 member 2)
- SLC7A11 (solute carrier family 7 member 11)
- STAT3 (signal transducer and activator of transcription 3)
- ZNF263 (zinc finger protein 263)
